MP:0000240 extramedullary hematopoiesis
Mus musculus, Enrichr library MGI Mammalian Phenotype 2017

Set type: genes associated with a phenotype

Genes (105):
- Mzf1 (myeloid zinc finger 1)
- Ada (adenosine deaminase)
- Phc1 (polyhomeotic 1)
- Prkag1 (protein kinase, AMP-activated, gamma 1 non-catalytic subunit)
- Ptprc (protein tyrosine phosphatase receptor type C)
- Hmox1 (heme oxygenase 1)
- Cdkn2a (cyclin dependent kinase inhibitor 2A)
- Jak2 (Janus kinase 2)
- Cbs (cystathionine beta-synthase)
- Cbfb (core binding factor beta)
- Sos1 (SOS Ras/Rac guanine nucleotide exchange factor 1)
- Nfkb1 (nuclear factor of kappa light polypeptide gene enhancer in B cells 1, p105)
- Kras (Kras proto-oncogene, GTPase)
- Ahr (aryl-hydrocarbon receptor)
- Steap3 (STEAP family member 3)
- Cbfa2t3 (CBFA2/RUNX1 translocation partner 3)
- Zfp36 (zinc finger protein 36)
- Arid4a (AT-rich interaction domain 4A)
- Lgmn (legumain)
- Rel (Rel proto-oncogene, NFKB subunit)
- Ppt2 (palmitoyl-protein thioesterase 2)
- Zfp36l2 (zinc finger protein 36, C3H type-like 2)
- Hbb-b1 (hemoglobin, beta adult major chain)
- Runx2 (runt related transcription factor 2)
- Ccne1 (cyclin E1)
- Rbm38 (RNA binding motif protein 38)
- Csf1 (colony stimulating factor 1 (macrophage))
- Tnfrsf11a (tumor necrosis factor receptor superfamily, member 11a, NFKB activator)
- Nfkb2 (nuclear factor of kappa light polypeptide gene enhancer in B cells 2, p49/p100)
- Sharpin (SHANK-associated RH domain interacting protein)
- Sell (selectin, lymphocyte)
- Cebpb (CCAAT/enhancer binding protein beta)
- Tnfsf11 (tumor necrosis factor (ligand) superfamily, member 11)
- Rigi (RNA sensor RIG-I)
- Crebbp (CREB binding protein)
- Dkc1 (dyskeratosis congenita 1, dyskerin)
- Cbl (Cbl proto-oncogene)
- Socs1 (suppressor of cytokine signaling 1)
- Git2 (GIT ArfGAP 2)
- Fbxo4 (F-box protein 4)
- Neu1 (neuraminidase 1)
- Il10rb (interleukin 10 receptor, beta)
- Zfpm1 (zinc finger protein, multitype 1)
- Itgb3 (integrin beta 3)
- Rela (Rela proto-oncogene, NFKB subunit)
- Pgm3 (phosphoglucomutase 3)
- Asxl1 (ASXL transcriptional regulator 1)
- Eif2ak1 (eukaryotic translation initiation factor 2 alpha kinase 1)
- Clec4d (C-type lectin domain family 4, member d)
- Cdkn2b (cyclin dependent kinase inhibitor 2B)
- Itpa (inosine triphosphatase (nucleoside triphosphate pyrophosphatase))
- Epb41 (erythrocyte membrane protein band 4.1)
- Krt8 (keratin 8)
- Ank1 (ankyrin 1, erythroid)
- Cebpa (CCAAT/enhancer binding protein alpha)
- Smad3 (SMAD family member 3)
- Tal1 (T cell acute lymphocytic leukemia 1)
- Nckap1l (NCK associated protein 1 like)
- Inca1 (inhibitor of CDK, cyclin A1 interacting protein 1)
- Sptb (spectrin beta, erythrocytic)
- Lyn (Lyn proto-oncogene, Src family tyrosine kinase)
- Erap1 (endoplasmic reticulum aminopeptidase 1)
- Tmprss6 (transmembrane serine protease 6)
- Fen1 (flap structure specific endonuclease 1)
- Npm1 (nucleophosmin 1)
- Nfkbia (nuclear factor of kappa light polypeptide gene enhancer in B cells inhibitor, alpha)
- Cxcr2 (C-X-C motif chemokine receptor 2)
- Hbb (hemoglobin beta chain complex)
- Chd2 (chromodomain helicase DNA binding protein 2)
- Ctsg (cathepsin G)
- Ndfip1 (Nedd4 family interacting protein 1)
- Sh2b3 (SH2B adaptor protein 3)
- Prdx1 (peroxiredoxin 1)
- Ptch2 (patched 2)
- B4galt1 (UDP-Gal:betaGlcNAc beta 1,4- galactosyltransferase, polypeptide 1)
- Fam20c (FAM20C, golgi associated secretory pathway kinase)
- Ncor2 (nuclear receptor co-repressor 2)
- Tet2 (tet methylcytosine dioxygenase 2)
- Atp4a (ATPase, H+/K+ exchanging, gastric, alpha polypeptide)
- Relb (Relb proto-oncogene, NFKB subunit)
- Gata1 (GATA binding protein 1)
- Diaph1 (diaphanous related formin 1)
- Slc29a3 (solute carrier family 29 (nucleoside transporters), member 3)
- Trp53 (transformation related protein 53)
- THUMPD3-AS1
- Bcl2l1 (BCL2-like 1)
- Flt3 (FMS-like tyrosine kinase 3)
- Tspan33 (tetraspanin 33)
- Esrra (estrogen related receptor, alpha)
- Diaph3 (diaphanous related formin 3)
- Spta1 (spectrin alpha, erythrocytic 1)
- Ly6a (lymphocyte antigen 6 family member A)
- Rbm15 (RNA binding motif protein 15)
- Cebpe (CCAAT/enhancer binding protein epsilon)
- Arhgef1 (Rho guanine nucleotide exchange factor 1)
- Foxp3 (forkhead box P3)
- Dck (deoxycytidine kinase)
- Ikzf1 (IKAROS family zinc finger 1)
- Procr (protein C receptor, endothelial)
- Sipa1 (signal-induced proliferation associated gene 1)
- Prkab1 (protein kinase, AMP-activated, beta 1 non-catalytic subunit)
- Bin3 (bridging integrator 3)
- Mir146 (microRNA 146)
- Ifng (interferon gamma)
- Rbl1 (RB transcriptional corepressor like 1)
